Organism: Rattus norvegicus
Source: Gene Ontology annotations
Aspect: biological process
Evidence codes: IDA direct assay; IMP mutant phenotype; ISO sequence orthology

Genes annotated directly (9):
- Hes1 (hes family bHLH transcription factor 1): involved in, IMP PMID:10839357
- Il1b (interleukin 1 beta): involved in, IDA PMID:23168994
- Nkx6-1 (NK6 homeobox 1): acts upstream of or within, ISO
- Nkx6-2 (NK6 homeobox 2): acts upstream of or within, ISO
- Notch1 (notch receptor 1): involved in, IMP PMID:12853432
- Ntf3 (neurotrophin 3): involved in, IDA PMID:15139015
- Rnf112 (ring finger protein 112): acts upstream of or within, ISO
- Rtn4 (reticulon 4): involved in, IDA PMID:19379790
- Spint1 (serine peptidase inhibitor, Kunitz type 1): involved in, IMP PMID:23409135

Further genes annotated to more specific terms (51):
Mtor, Tnfrsf1b, Dicer1, Enpp2, Hdac1l, Qki, Mdk, Il6st, Rela, Ptn, Il33, Gsx2, Tgfb1, Ttbk1, Mag, Il34, Hdac2, Serpine2, Id2, Tp73, Egr2, Prpf19, Myrf, Hdac1, Shh,
Lif, Clcf1, Zfp488, Ptprz1, Rheb, Ptpra, Bag1, Tenm4, Clec16a, Mir23a, Mir219a1, Bin1, Clcn2, Tlr2, Aspa, Actr3, Pparg, Zfp365, Prmt5, Cxcr4, Mir219-2, Csf1r, Dag1, Olig2, Nkx2-2,
Bmp2

GO term: positive regulation of glial cell differentiation
Any process that activates or increases the frequency, rate or extent of glia cell differentiation.
Identifier: GO:0045687
Synonyms: positive regulation of glia cell differentiation; positive regulation of neuroglia differentiation; up regulation of glial cell differentiation; up-regulation of glial cell differentiation; upregulation of glial cell differentiation
Parent terms: is a positive regulation of gliogenesis; is a regulation of glial cell differentiation
Regulates: positively regulates glial cell differentiation
Child terms with annotated genes: positive regulation of microglia differentiation (1); positive regulation of Schwann cell differentiation (4); positive regulation of astrocyte differentiation (16); positive regulation of oligodendrocyte differentiation (33)
